Organism: Homo sapiens
Source: Gene Ontology annotations
Aspect: biological process
Evidence codes: IBA biological aspect of ancestor; IDA direct assay; IMP mutant phenotype; TAS traceable author statement

Genes annotated directly (4):
- HADHA (hydroxyacyl-CoA dehydrogenase trifunctional multienzyme complex subunit alpha): involved in, IDA PMID:23152787; IMP PMID:31604922
- LCLAT1 (lysocardiolipin acyltransferase 1): involved in, TAS
- PLA2G6 (phospholipase A2 group VI): involved in, IDA PMID:23533611; TAS PMID:38322995; IBA
- TAFAZZIN (tafazzin, phospholipid-lysophospholipid transacylase): involved in, IMP PMID:11118295; IDA (occurs in mitochondrion) PMID:15304507; IMP PMID:16873891; TAS (part of cristae formation) PMID:17043667; 6 more

GO term: cardiolipin acyl-chain remodeling
Remodeling the acyl chains of premature (de novo synthesized) cardiolipin (1,3-bis(3-phosphatidyl)glycerol), through sequential deacylation and re-acylation reactions, to generate mature cardiolipin containing high-levels of unsaturated fatty acids.
Identifier: GO:0035965
Synonyms: cardiolipin acyl-chain remodelling
Parent terms: is a cardiolipin metabolic process
